Organism: Rattus norvegicus
Source: Rat Genome Database disease ontology annotations
Evidence codes: ISO sequence orthology

Genes annotated directly (2):
- Ddit3 (DNA-damage inducible transcript 3): ISO from CTD PMID:1283316; ISO PMID:1283316
- Fus (Fus RNA binding protein): ISO from CTD PMID:7503811

Disease: myxoid liposarcoma
A liposarcoma that is characterized by the presence of a hypocellular spindle cell proliferation set in a myxoid background and has material basis in chromosomal translocations.
Identifier: DOID:5363
Synonyms: myxoid/round cell liposarcoma; myxoid liposarcomas
Parent terms: is a liposarcoma
